Transcription factor: ZEB2 (zinc finger E-box binding homeobox 2)
Species: Homo sapiens
Database: ChEA3 tissue library, skin
Content: genes co-expressed with the factor in samples of this tissue

Co-expressed genes (300):
STARD9 HERC1 VPS13C TIGD1 ATM ZBTB37 MON2 NAIP SSH2 SFMBT2 ASPA SYNE1 KMT2C DISC1 DMXL1 NKTR SMG1P3 ABCA9 ST8SIA4 GAS7 IL16 LYST SMG1P1 UTRN BLTP1
PLEKHA5 LSAMP BIRC6 RP11-124L9.2 ELMO1 PARP14 ARID1B RNF213 ANK2 MYO5A AKAP19 ABCA6 ANKRD36 SYNE3 AKAP13 NOTCH2NLA B4GALNT2 LRRK2 PAG1 PTPRJ MITF ZFYVE26 RNF144A HELZ CHD6
SMG1 HLA-DQA1 UNC80 ERVW-1 SMAD2 USP34 ARHGAP31 ARHGEF6 PDE3A ZNF704 PDSS1P1 ZBTB20 SFT2D2 ZNF106 RP11-848G14.5 FMN1 CLASP2 NBPF19 MPV17L BCL2 WIPF1 STX7 PCNX1 IRF4 MEF2C
CCDC125 AKT3 TMTC2 SCART1 HERC2 CELF2 CYB5R4 CD302 SCAF11 BRWD1 MDM4 ENOSF1 ZZEF1 GTF2IRD2B BOD1L1 PLXNC1 CPQ CFLAR MKLN1 SETDB2 SLC2A5 CCDC144BP SYNRG PEAK1 MARCHF1
CPLANE1 ZNF280D SZT2 MS4A6A ZNF471 NFATC2 N4BP2L2 DDX17 RGPD5 MPDZ BAZ2B DOCK10 SPG11 KMT2A SHC4 MYO9A LRCH3 C12orf76 TEX9 ASH1L RP11-1023L17.1 ARRB1 TRPM7 ZNF638 ITGA9
ZFYVE16 AP000769.1 DSTYK SHROOM4 PRKD3 BCAS3 ZNF75BP RBM5 ABCC9 GADL1 SETX SGCD ALPK1 ITPR2 NF1 THADA TCF4 REV3L TTC7B TSHZ2 DOCK8 COX6CP17 APOL6 HELB ABCA8
CLN5 KDM3A FGL2 WDR7 ENTPD1 MS4A7 CEP192 KATNAL2 HERC2P9 HECTD4 AHR STAT5A LPP GPR155 TRIM4 PTPRM SREK1 ZNF621 ZNF670-ZNF695 DCLK1 C4BPB FGF13 MBD5 RALGAPA1 ANKRD44
FER IGSF11 SLCO2B1 ACSF3 DYNC2H1 NPIPB4 FARP2 DNAJC13 TRPM3 XRN1 RP11-484L7.2 SMG1P5 TACC1 PDE4DIP TNRC6B MYCBP2 RASSF2 CEP350 KDM5A RBM39 KANSL1L RP11-9J18.1 MTR TTC34 POLR1HASP
WTIP TCAF2 TAS2R30 KYNU FNBP4 MBNL1 CTD-2146O16.1 CENPC TRPM1 LONP2 IL10RA FMNL3 CAPS2 FAM13B KLRD1 FRYL CTD-2554C21.2 BRAF ZNF506 ZC3H12C CIITA MPEG1 WDFY3 MGA CLEC2D
F13A1 RSRP1 HDAC4 AC013264.1 RP11-726G1.1 LDLRAD4 RICTOR NOPCHAP1 PBRM1 KCNB1 PIK3C3 CD163 TDRD3 FCGR2B ZNF26 NR2C2 KAT2B LHFPL5 GPNMB APOL4 DMXL2 VPS13B SIGLEC1 IGFL4 ZNF445
FNIP2 ZNF736 ZNF608 ATG2B AGO3 CREBRF ANKRD12 ERBB3 RP11-453N18.1 RPL32P3 SECISBP2L PAX3 HMCN1 SNX13 SLC2A13 SGK3 PIK3CG ANAPC5 HOOK3 LIMD1 ANKRD28 SORBS1 PARP8 PPIP5K2 TPCN2
NCKAP1L GNB4 ZNF460 DENND4A PPP1R12B ZKSCAN1 ITPKB ABCA10 AL023806.1 ZBED6 SNX1 TEP1 AC096921.2 ZNF780B ZBTB10 KIDINS220 HMBOX1 ALG10B ZNF207 MSI2 CARINH ZNF519 PHIP SERPINA10 MECP2
